Gene set: carbon-nitrogen ligase activity, with glutamine as amido-n-donor
Species: Homo sapiens
Database: Harmonizome dataset GO Molecular Function Annotations
Description: Catalysis of the transfer of the amide nitrogen of glutamine to a variety of substrates. GATases catalyze two separate reactions at two active sites, which are located either on a single polypeptide chain or on different subunits. In the glutaminase reaction, glutamine is hydrolyzed to glutamate and ammonia, which is added to an acceptor substrate in the synthase reaction. (Gene Ontology, GO_0016884)
Link: http://amigo.geneontology.org/amigo/term/GO:0016884
Set type: molecular function
Association: gene-molecular function associations from curated gene annotations
Measurement: association by literature curation

Genes (12):
ASNS ASNSD1 CAD CPS1 FAAH FAAH2 GATB GATC GMPS NADSYN1 PFAS QRSL1
